Set: ERBB3
Species: Homo sapiens
Database: Harmonizome dataset Pathway Commons Protein-Protein Interactions
Description: erb-b2 receptor tyrosine kinase 3. This gene encodes a member of the epidermal growth factor receptor (EGFR) family of receptor tyrosine kinases. This membrane-bound protein has a neuregulin binding domain but not an active kinase domain. It therefore can bind this ligand but not convey the signal into the cell through protein phosphorylation. However, it does form heterodimers with other EGF receptor family members which do have kinase activity. Heterodimerization leads to the activation of pathways which lead to cell proliferation or differentiation. Amplification of this gene and/or overexpression of its protein have been reported in numerous cancers, including prostate, bladder, and breast tumors. Alternate transcriptional splice variants encoding different isoforms have been characterized. One isoform lacks the intermembrane region and is secreted outside the cell. This form acts to modulate the activity of the membrane-bound form. Additional splice variants have also been reported, but they have not been thoroughly characterized. [provided by RefSeq, Jul 2008] (NCBI Entrez Gene Database, 2065)
Link: http://www.ncbi.nlm.nih.gov/gene/2065
Set type: interacting protein
Association: protein-protein associations from low-throughput or high-throughput protein-protein interaction data
Measurement: association by data aggregation

Genes (785):
ABI1 ABI2 ABL1 ABL2 ABR ACAP2 ACSF2 ACTA1 ACTA2 ACTB ACTBL2 ACTC1 ACTG1 ACTG2 ACTR2 ADRM1 AGK AGTR2 AIFM1 AKT1 AKT2 AKT3 ANAPC7 ANKFY1 ANXA2
ANXA6 ANXA9 AP1M2 AP1S1 AP2A1 AP2A2 AP2B1 AP2M1 AP3B1 AP3D1 AP3M1 AP3S1 APPL2 ARAF ARAP3 ARCN1 AREG ARF6 ARFGEF1 ARFGEF2 ARFRP1 ARHGAP1 ARHGAP17 ARHGAP18 ARHGAP8
ARHGEF1 ARHGEF10L ARHGEF2 ARHGEF26 ARL15 ARL2 ARL5A ARL6IP1 ARL8B ATG3 ATP6V0C ATP6V1A ATP6V1B2 ATP6V1C2 ATP6V1D ATP6V1E1 ATP6V1H ATR B2M BAIAP2 BCAP31 BCAR3 BCR BIN1 BLOC1S1
BLOC1S2 BLOC1S4 BNIP1 BRK1 BTC BTK CAB39 CALM1 CALR CAMK2A CANX CASK CBL CBLB CBLC CD247 CD28 CD3G CD80 CD82 CD86 CDC23 CDC37 CDC42 CDC42BPB
CDC42BPG CDC42SE2 CDH1 CDH10 CDH11 CDH12 CDH13 CDH15 CDH16 CDH17 CDH18 CDH19 CDH2 CDH20 CDH22 CDH23 CDH24 CDH3 CDH4 CDH5 CDH6 CDH7 CDH8 CDH9 CDHR1
CDHR2 CDIPT CDK1 CDK11A CDK5 CELSR1 CELSR2 CELSR3 CEP43 CHEK1 CHMP6 CHN2 CHP1 CIB1 CISD2 CKAP5 CLASP2 CLCN7 CLN5 CLPB CLTA CNTRL COG3 COG4 COG5
COPB1 COPB2 COPE COPZ1 CPLX1 CPSF6 CRK CRKL CSK CSNK1A1 CSNK1D CSNK2A2 CTNNB1 CTSA CUX1 CYFIP2 DAB1 DAPP1 DCHS1 DCTN2 DGKQ DIAPH1 DNAJA1 DNAJB11 DNM1L
DOCK1 DOCK5 DOCK7 DOP1B DTNBP1 DUSP3 DYNC1I2 DYNC1LI1 DYNC1LI2 DYNLL1 DYNLRB1 ECSIT EGF EGFR EGR1 EHD1 EHD4 ELMO3 EPB41L2 EPB41L5 EPHB2 ERBB2 ERBB4 ERBIN EREG
ERGIC1 ERGIC2 ERLIN2 ERRFI1 EXOC1 EXOC2 EXOC3 EXOC4 EXOC5 EXOC6 EXOC7 EXOC8 EXPH5 FAT1 FAT2 FAT3 FCGR1A FCGR2A FCGR3A FER FERMT1 FGD3 FGD4 FGF1 FGF10
FGF16 FGF17 FGF18 FGF19 FGF2 FGF20 FGF22 FGF23 FGF3 FGF4 FGF5 FGF6 FGF7 FGF8 FGF9 FGFR1 FGFR1OP2 FGFR2 FGFR3 FGFR4 FIG4 FKBP1A FLII FLNA FLYWCH1
FNBP1L FYN GAB1 GAB2 GADD45GIP1 GALC GAPVD1 GBA1 GBF1 GDI2 GM2A GNA11 GNAQ GOLGA7 GOLIM4 GOLPH3 GOLPH3L GOLT1B GOPC GOSR1 GOSR2 GPRC5A GRAP2 GRB2 GRB7
GRTP1 GSK3B GTPBP1 HAUS1 HAUS3 HAX1 HBEGF HCK HDAC6 HGS HIP1 HIP1R HLA-A HLA-B HNF4A HNRNPA2B1 HNRNPAB HNRNPH2 HOOK1 HOOK2 HRAS HSP90AA1 HSP90AB1 HSPA5 HTT
IGHG1 IGHG2 IGHG3 IGHG4 IGKC IGKV1-5 IGKV4-1 IGLC1 IGLC2 IGLC3 IGLC6 IL6ST ILK IRF9 IST1 ITK ITPK1 JAK1 JAK2 JAK3 KHDRBS1 KIF11 KIF5B KL KLB
KLC1 KLC2 KLC4 KNTC1 KRAS LAMP1 LAMP2 LAMTOR3 LANCL1 LAT LAT2 LCK LCP2 LEMD3 LIN7C LRBA LRIG1 LRPPRC LRRFIP1 LSG1 LYN MAD2L1 MAP1S MAP2K1 MAP2K2
MAP2K3 MAP2K4 MAPK1 MAPK13 MAPK14 MAPK3 MAPK8 MAPKAPK2 MASP1 MCM2 MDM2 MOB1B MON2 MOSPD2 MRAS MRPS14 MRPS17 MRPS18B MRPS22 MRPS23 MRPS25 MRPS26 MRPS27 MRPS28 MRPS34
MTOR MUC1 MVB12A MVP MYO18A MYO6 MYOF NAAA NAGLU NAPA NAPG NCAPG NCK1 NCK2 NCKAP1 NCSTN NEDD1 NEDD4 NEK6 NEK9 NEU1 NF1 NF2 NFATC2 NFATC3
NIBAN2 NKIRAS2 NOS3 NRAS NRG1 NRG2 NRG3 NRG4 NSF NUDC ODF2L OSBP OSBPL11 OSBPL3 OSBPL8 OXSR1 PA2G4 PACSIN2 PCDH1 PCDH10 PCDH11X PCDH11Y PCDH12 PCDH15 PCDH18
PCDH19 PCDH20 PCDH7 PCDH8 PCDH9 PCDHA1 PCDHA10 PCDHA11 PCDHA12 PCDHA13 PCDHA2 PCDHA3 PCDHA4 PCDHA5 PCDHA6 PCDHA7 PCDHA8 PCDHA9 PCDHAC1 PCDHAC2 PCDHB1 PCDHB10 PCDHB11 PCDHB12 PCDHB13
PCDHB14 PCDHB15 PCDHB16 PCDHB2 PCDHB3 PCDHB4 PCDHB5 PCDHB6 PCDHB7 PCDHB8 PCDHGA1 PCDHGA10 PCDHGA11 PCDHGA12 PCDHGA2 PCDHGA3 PCDHGA5 PCDHGA6 PCDHGA7 PCDHGA8 PCDHGB1 PCDHGB2 PCDHGB4 PCDHGB6 PCDHGB7
PCDHGC3 PCDHGC4 PCDHGC5 PCTP PCYOX1 PDCD4 PDPK1 PDS5A PDS5B PDZD8 PGAM5 PHLDA1 PHLDA2 PHLDA3 PICK1 PIK3CA PIK3CB PIK3R1 PIK3R2 PIK3R3 PIK3R4 PITPNA PITPNM1 PLA2G4A PLCG1
PLCG2 PLEK2 PLEKHA1 PLEKHF2 PLIN3 PMF1 PON2 POTEKP PPM1B PPP1CA PPP2R1B PPP2R2A PPP3CB PPT1 PRKAA1 PRKAB1 PRKACA PRKAG1 PRKAR2A PRKCA PRKCB PRKCD PRKCE PRKCG PRKCH
PRKCI PRKCQ PRKCZ PRKD1 PRKD2 PRKD3 PRKDC PSAP PSEN1 PTCD3 PTGES3 PTK2 PTK2B PTK6 PTP4A1 PTPN1 PTPN11 PTPN6 PTPN9 RAB13 RAB18 RAB1A RAB1B RAB20 RAB21
RAB25 RAB2A RAB35 RAB3GAP2 RAB43 RAB5A RAB5B RAB7A RAB8A RAB9A RABL2A RAC1 RAE1 RALA RALB RANBP1 RANGAP1 RAP1A RAP1GDS1 RAP2B RASA1 RASA4 RASGRP2 RB1 RBX1
REPS1 RGS4 RHEB RHOA RHOF RHOG RHOT1 RHOT2 RIC8A RIN1 RINT1 RMND1 RNF41 ROCK1 ROR1 RPN1 RPS6KA1 RPS6KA3 RPS6KA4 RPS6KA5 RRAS RRAS2 RSU1 RUFY1 S100A10
SACM1L SCAMP1 SCAMP2 SCAMP3 SCAMP4 SCARB2 SCFD2 SCYL1 SDF4 SEC22B SEC31A SEC61A1 SEC61B SEC61G SEL1L SELENBP1 SEPTIN10 SEPTIN11 SEPTIN2 SEPTIN7 SEPTIN8 SEPTIN9 SFT2D2 SGK3 SH2B3
SH2D1A SH2D3A SH3BP1 SH3GL2 SH3GLB1 SH3GLB2 SHC1 SHC3 SHD SIGMAR1 SKP1 SLC30A9 SMAD2 SMAD4 SMC1A SMC3 SMC4 SNAP23 SNAP29 SNAPIN SNF8 SNTB2 SNX1 SNX12 SNX13
SNX14 SNX15 SNX17 SNX2 SNX27 SNX3 SNX4 SNX5 SNX6 SNX7 SNX8 SNX9 SOS1 SPC25 SPHK1 SPRY1 SPRY2 SPRY3 SPRY4 SRC SSR1 STAM STARD7 STAT1 STAT3
STAT5A STAT5B STAT6 STEAP3 STK38 STK39 STOML2 STX12 STX17 STX18 STX3 STX4 STX5 STX7 STXBP2 STXBP3 SYK SYNJ2BP TAGLN2 TAOK1 TAOK3 TAP1 TAP2 TBC1D1 TBC1D10B
TBC1D15 TBC1D17 TBC1D4 TBC1D9B TEC TELO2 TGFA TGFBRAP1 TJP2 TLN1 TM9SF1 TMED1 TNFAIP8 TNK1 TNS2 TNS3 TNS4 TRAPPC3 TRAPPC4 TRAPPC5 TRIM24 TRIM28 TSC1 TSG101 TTC19
TTI1 TUBA4A TUBGCP2 TUFM TXK TXLNA UBASH3B UBC UNC93B1 URGCP USE1 USO1 USP9X VAC14 VAMP3 VAPA VAPB VASP VAV1 VAV2 VAV3 VPS11 VPS16 VPS18 VPS25
VPS26A VPS28 VPS29 VPS33A VPS33B VPS35 VPS36 VPS37B VPS39 VPS45 VPS51 VPS52 VRK1 VTA1 WASF1 WASF2 WASF3 WASH2P WASHC4 WASHC5 WDFY1 WDFY3 WLS XPO4 XPO7
XPOT YES1 YIF1A YKT6 ZAP70 ZFPL1 ZMYM2 ZNF207 ZW10 ZWILCH
